Rhyparobia maderae: curated Gene Ontology annotations
Source: UniProt-GOA
Evidence codes: IDA direct assay

extracellular region (cellular component, GO:0005576)
- P83931 (Periviscerokinin-3): located in, IDA PMID:10849006

regulation of smooth muscle contraction (biological process, GO:0006940)
- P83931: involved in, IDA PMID:10849006
